# deafness-dystonia-optic neuronopathy syndrome

Organism: Drosophila melanogaster
Source: Alliance of Genome Resources disease annotations
Evidence codes: IEA electronic annotation

A mitochondrial metabolism disease that is characterized by hearing loss that begins early in life, problems with movement, impaired vision, and behavior problems, and has material basis in mutations in the TIMM8A gene resulting in abnormal protein transport within the mitochondria.

Associated genes (4):
- CG34132 (uncharacterized protein): implicated via orthology, IEA based on TIM13 (Sce)
- CG42302 (uncharacterized protein): implicated via orthology, IEA based on TIM13 (Sce)
- Tim13 (Tim13): implicated via orthology, IEA based on TIM13 (Sce)
- Tim8 (Tim8): implicated via orthology, IEA based on TIM8 (Sce), ddp-1 (Cel)

Identifier: DOID:0050757
Synonyms: DDP; DDS; deafness (DFN-1) dystonia, mental deficiency and blindness; deafness-dystonia-optic atrophy syndrome; deafness dystonia syndrome; Jensen syndrome
Parent terms: is a cortical deafness; is a intellectual disability; is a dementia; is a syndrome; is a dystonia; is a optic atrophy; is a mitochondrial metabolism disease; is a Deaf-Blind Disorders
